Transcription factor: PLSCR1 (phospholipid scramblase 1)
Species: Homo sapiens
Database: ChEA3 tissue library, prostate
Content: genes co-expressed with the factor in samples of this tissue

Co-expressed genes (300):
TM4SF1, PARP14, CASP4, WWC2, OAS3, DDX60L, CLIP4, APOL6, OAS2, KLF10, ERAP1, IFIT5, TNFSF10, RASA2, PIK3CA, STAT1, DDX60, BACH1, BACE2, RBMS1, AKAP12, RIGI, PELI1, OAS1, EMP1,
PIM1, FNDC3B, IFIH1, B2M, LIPG, IFIT3, CNN3, INPP1, BHLHE40, TIPARP, PLAT, PARP9, SP100, BRWD3, CD44, PHLDB2, CDC50B, HRH1, DTX3L, MSN, NHS, SAMD9L, TGIF1, RIN2, RNF217,
SMAD3, ARAP2, IL7, APOL2, SERPINB1, B3GNT5, WWTR1, FHL2, NTN4, NMI, SYNJ2, TPM4, APOL1, PXDC1, SP140L, HERC6, ELK3, RUNX1, KBTBD2, SESTD1, ETS2, CD59, ZNF655, UBE2L6, PTPRK,
HIF1A, UGCG, IFNGR2, GPCPD1, DIS3, RAP1B, MAP4K3, RHOQ, IL4R, IRF2, EPS8, RTP4, ARSJ, TMEM165, ETV6, ZSWIM6, USP53, NPAS2, EPAS1, IRF9, DUSP5, MAP3K7, PLAGL1, LAMP3, ZSWIM4,
ETS1, SAMD9, NFE2L2, PDP1, IL33R, GLIS3, TACSTD2, PRKCH, STOM, RNF149, NCOA3, LPAR6, ERAP2, EXT1, SNX9, SPRED2, ADAMTS9, PRKY, C3orf52, DST, DSE, IFIT1, SPAG9, LURAP1L, SCHIP1,
LHFPL2, IRF1, LMO7, IFI44L, SAMD4A, PGM2L1, ECHDC1, SPTBN1, EXOC6B, FBXO11, CDKN2B, CLDND1, GLIPR1, SERPINB9, PSMB8, SPATS2L, IL6ST, KDSR, STK24, PITPNC1, LGALS3, ADM, SRPX2, FMNL2, PSTPIP2,
APOL3, FRMD4B, ITPRIPL2, ARHGEF28, NAMPT, ANKLE2, NFIL3, PRKCE, TIAM1, CREB5, GPRC5A, NAB1, GBP3, CEMIP2, GSAP, ZC3H12C, DAB2, PRDM1, RNF19A, IFI27, IER5, PLAUR, TYMP, NFKBIZ, FGD6,
PLIN2, SLC5A1, CYLD, FBXO32, EZR, NIPBL, RNF152, FOSL2, PLEKHG1, EIF2AK2, TNFAIP3, B3GALNT1, MORC3, NAV2, ACVR1, MXD1, BACH2, ANXA1, KLF5, PLEKHA2, RPRD1B, MAML2, OFD1, PSMB9, PAPOLG,
PRSS23, ARHGAP21, SAT1, IFI16, TSC22D2, MACC1, EPSTI1, ETV7, TRIO, CPEB2, RASAL2, YPEL5, HECA, SP110, MALL, PHF11, MTUS1, NSD3, HLA-E, CHD1, MAP4K5, GSDMD, GLRX, VMP1, AMPD3,
EOGT, MOB1A, CEACAM1, RNF213, PML, RUNX2, TMEM39A, SWAP70, ZNF292, CD83, RICTOR, ANXA2, CHST2, PLOD2, NCOA7, TRAF1, RESF1, KLF7, SIK3, SOCS2, KITLG, ANKRD36C, PDLIM4, MYO1B, B3GNT3,
SGMS2, KDM3A, CLCF1, OSBPL10, CEP95, ADGRF1, STK17B, NR3C1, MYO1E, FOXO1, BCL2, TFCP2, TRIP12, TLR3, ITPRIP, SOS1, GNE, TRIM38, TAB2, CBLB, JMJD1C, BLCAP, RCAN1, ANKRD50, LRCH1,
DNAH11, IFIT2, GABRP, TANK, OTUD4, ATP10D, ZFP36L1, PARD3, GPATCH8, KLF6, PIBF1, IFNGR1, ZFC3H1, AC016549.1, AOPEP, KPNA7, SERTAD2, SH3RF2, NR2C1, SP1, CD40, PPP1R15A, RUFY3, TNFRSF11A, RP11-473O4.1
